Organism: Homo sapiens
Source: Probes & Drugs

Targets (4):
- GSK3A (glycogen synthase kinase 3 alpha): biochemical pActivity 6.27
- GSK3B (glycogen synthase kinase 3 beta): biochemical pActivity 6.27
- MAPK14 (mitogen-activated protein kinase 14): inhibitor; biochemical pActivity 5.8
- STK16 (serine/threonine kinase 16): inhibitor; biochemical pActivity 5.77

Compound: SB-341528
